Organism: Gallus gallus
Source: Gene Ontology annotations
Aspect: molecular function
Evidence codes: IEA electronic annotation

Genes annotated directly (2):
- CREBBP (CREB binding protein): enables, IEA
- EP300 (E1A binding protein p300): enables, IEA

GO term: histone H3K27 acetyltransferase activity
Catalysis of the reaction: acetyl-CoA + histone H3 L-lysine (position 27) = CoA + histone H3 N6-acetyl-L-lysine (position 27).
Identifier: GO:0044017
Synonyms: histone acetylase activity (H3-K27 specific); histone acetyltransferase activity (H3-K27 specific); histone H3-K27 acetyltransferase activity; histone lysine N-acetyltransferase activity (H3-K27 specific)
Parent terms: is a histone H3 acetyltransferase activity
